Organism: Homo sapiens
Source: ChEA3 tissue library, upper GI
Content: genes co-expressed with the factor in samples of this tissue

Co-expressed genes (300):
HMGB1P37, OR1N2, RP11-158I3.1, SOCS5P2, C16orf78, LHFPL3, GDPD4, RP11-299H22.3, RPL7P24, LRRC72, RP4-535B20.2, TFCP2, RPL23AP49, SLC12A3, AC092155.1, PUS7, ADNP2, CDK5RAP1, RPL21P71, MROH9, HLA-DOA, STAP1, NIPSNAP2, GRIK4, DPPA2,
LHX9, TNRC18P2, RP11-864G5.1, SPTSSB, CCDC137, RP11-844G16.1, RP11-717K11.2, DLX3, WNT9A, DDX54, RTL8B, LA16C-3G11.7, SYNPR, ZNF18, MTCL2, CD276, APOBEC4, EEF1A1P24, RP11-378G13.2, M6PR, EVA1A, SLC13A1, ALG1L13P, TLX1, SSC4D,
CCDC141, CYB5B, NDUFB5P1, APAF1, HSPD1P8, DET1, AP2M1, GSTA5, PTPRVP, AC139103.1, RP11-65B23.3, RPL7P6, ZSWIM5P1, OR7A5, CCDC40, TNFSF18, RP11-603B24.1, MELK, OR6M2P, CYP7A1, TBC1D3P2, RPS12P28, ZNF317, RP11-517P14.7, KRT18P5,
TRIM36, RBBP9, PSMD3, ZNF728, AQR, ZNF385A, TIGD5, TAF2, RALY, CCT6A, LMNB1, MCM7, GPATCH4, HSP90AB1, YBX1, RP11-745O10.4, SSTR5, ZNF800, CCT3, XRCC6P2, SLC9A3P2, AP3M1, POTEF, AJUBA, RPN2,
U2AF2, ULBP3, ANLN, HOXD11, HMX1, PARP1, CLEC3B, PPRC1, EIF3E, PLK1, VAX2, KB-67B5.12, GPC1, RPL21P110, DMRTC1, RP4-740C4.5, CSE1L, NEK2P4, TEX19, SF3A1, KRT9, GPN2, MTND5P29, HNRNPK, MTCYBP19,
GEMIN8P4, TPX2, BMPER, RP11-473O4.1, KIF4A, FOXM1, HNRNPA1P8, RP11-989E6.13, HOXD13, PAX7, IQCJ-SCHIP1, NUP160, SLC25A5P5, GART, RPRD1B, G2E3, HSPD1, PDIA3, LAMC3, SNRPFP1, TIGD3, YWHAZP4, HNRNPA3P12, NUP188, CCL26,
RPL8, TSPAN31, GAPDHP65, YWHAZP2, IQCC, ACTL8, FOXRED2, CHCHD2, SKP2, ELOA3BP, YBX1P2, ADAR, SLC1A5, GJA3, RP11-262H14.5, SUPT16H, VAV2, AP000350.10, SETP17, KPNA2, COL20A1, ZNF777, RP11-244F12.1, HDGF, EIF3FP3,
RPL21P126, FAM53A, CPSF3, EEF1A1P16, MSN, TULP1, ANXA2P1, COL17A1, SLC7A5, LRRC3B, PFN1, ARHGAP11A, LHX3, P2RX5, RP5-961K14.1, KRT74, FAH, DDX50, EN1, RP11-500M8.7, RP11-550F7.1, AL021546.6, SRP9P1, GOT2, NUCLEOLIN,
PWP2, GAPDHP58, ALG1L6P, PKM, BYSL, ESPNL, RANP1, GTF3C4, SUMF2, NONO, EIF5A, PRPS1P2, CBL, ALX4, DDX18P1, RP11-61N20.3, LMNB2, BMP8B, TSLIG3B, C1QL4, AP000857.2, KLK14, UBBP5, CDCA7, NIFKP1,
NUCKS1, PDIA6, PPT1, PRNP, ISG15, ITGA6, MTX1LP, UBQLN1, HOXD12, NDC1, RPL26P31, CCT5, RP11-603B24.2, LSM10, SCD, ABHD17AP4, HNRNPKP1, POLR3C, AXDND1, HSPD1P5, ALPP, TMEM203, HSPE1P3, EGFR, EIF4A1P7,
ACTBP1, SSU72L5, LDHB, RP11-160H12.3, MYO1B, TSSK6, HNRNPA3P10, HNRNPA1P59, PLAGL2, RP3-477M7.5, PSME2P2, SETP14, FIBCD1, MCM2, HSFX2, SERPINB8, RPL7P23, SLC25A5, OR7C2, CTD-2313D3.1, NECAB2, ZNF572, GAPDHP38, CTXND1, HMMR,
ACTBP2, TMC8, OR7E129P, WNT3A, RP3-425C14.6, POTEKP, PDE9A, XRCC6P5, GREB1, RP11-146E13.5, PCDHAC1, SSU72L2, PPIAP9, CCT5P2, TVP23C-CDRT4, KCNJ5-AS1, RP3-432I18.1, CCDC187, PTBP1, ACTG1P11, ACTG1P2, LRRC59, FSCN1, UTP4, PSPHP1

Transcription factor: CHAMP1 (chromosome alignment maintaining phosphoprotein 1)
